Organism: Mus musculus
Source: Gene Ontology annotations
Aspect: biological process
Evidence codes: IMP mutant phenotype

Genes annotated directly (1):
- Il33 (interleukin 33): acts upstream of or within, IMP PMID:26936882

GO term: positive regulation of cellular defense response
Any process that activates or increases the frequency, rate or extent of cellular defense response.
Identifier: GO:0010186
Synonyms: positive regulation of cellular defence response; up regulation of cellular defense response; up-regulation of cellular defense response; upregulation of cellular defense response
Parent terms: is a regulation of cellular defense response; is a positive regulation of defense response
Regulates: positively regulates cellular defense response
